# FOXA2 (forkhead box A2)

Organism: Homo sapiens
Source: ChEA3 tissue library, prostate
Content: genes co-expressed with the factor in samples of this tissue

Co-expressed genes (300):
FOSL1, MUC7, SRGN, H2BC7, NTSR1, TRBV10-3, GBX2, TRBVA, IGF2BP2, OXTR, DSTNP1, SAR1A, CTD-2557P19.4, CDC27P1, DCAF13, CA5BP1, REXO1L2P, GORASP2, TRBJ1-2, ZFP91-CNTF, H2BC18, PHACTR3, TRBV10-1, TRBV5-7, RAD18,
FBN2, TASOR, TRBV24-1, SNRPD1, TRBV8-2, TRBV2, TGFB1, INSYN2B, ATP5PF, FUT8, CCT4, TRBV12-4, INHBB, BNIP3P4, DPF3, CORO1C, FGF1, H2BC21, ABI3BP, ZWINT, CABLES2, BRMS1, SNAPC1, DUSP29, H2BC12,
H2BC3, GPX8, RP11-342M3.2, DDRGK1, PRR11, KIAA1549L, H2AC12, VEPH1, EPB41L3, DRAP1, SUN5, SYT16, GNAI2P2, ASAP1, NOG, LSM1, AOX1, AC243587.1, HMGN2P5, ECD, TRBJ1-1, SCGB3A2, BUB1, ARHGAP31, C18ORF21,
MROH3P, BORCS8-MEF2B, PSMF1, NDST2, PRR20C, ZNF280C, ZFHX4, EIF3CL, NAE1, ICMT, RBM22, PROSER1, SART1, DUX4L33, CD68, ELOC, CIT, SLC4A1AP, DUX4L25, SEC24C, MYH15, DNAJC9, MTERF3, SKP2, CTD-2651C21.3,
ZSCAN22, INTS13, TRBV5-6, RIN1, CTNNBL1, ADRA1D, TBC1D31, CDC27, RTL8B, RAB8A, SEC14L1, CDH2, RPE65, POM121, NCAPH, CUL2, FMN2, TRMT5, NIPA1, POLM, DUX4L19, CSTF2T, RP11-626I20.1, MROH4P, IQCJ,
TRMT6, SAMD8, P2RY2, GPATCH4, PCSK1N, TCOF1, ABLIM3, IER5L, RP11-794P6.2, CLSPN, PAX6, ZNF35, NME2, RPP40, ACOT7, DUSP8P5, H2BC14, TOP1MT, SIRPB3P, NIN, WDCP, NDUFA11, KIAA0586, EIF5, ABHD5,
REXO1L6P, H2BC4, CKAP4, PTK2, UPF3B, DECR1, CYP11B2, GNAZ, DNAJC11, POLR1C, ERCC6, CLOCK, RP4-560B9.4, SHISA3, KDELR2, SPPL2C, GARIN3, MB21D2, GPHN, VTI1B, TMEM156, MTND5P17, GRPR, ASAP2, FAM86DP,
ZNF71, COX16, SPATS2L, CENPE, CHCHD1, KRT81, PSMD4P1, SPATA31E2P, RNF182, CENPB, CDKN3, AC027612.6, CTSLP4, ERCC2, MT-ND2, MBL2, FANCM, ZNF281, CYP11B1, SLC9A3P3, SAGE4P, PTDSS1, TRBV9, MIS18BP1, SAMD12,
ADH5P3, VCL, PTPN2, MRPL43, AC008522.1, PRR20A, PRR20B, PRR20D, PRR20E, DOHH, UXS1, RIPOR1, CYRIB, POLA2, POLR3A, RP11-25D10.2, NEFL, PIEZO1P2, TOMM70, COL13A1, PRNP, ZNF628, PLEC, NOL7, SPO11,
ABCG4, EIF3G, POLG2, COTL1, FKBP4P8, SIX1, TRBV18, MPRIP, SOCS4, NSFL1C, PXK, BRIP1, H2BC13, BCL2L2-PABPN1, KRT77, H2AX, NUP85, TRBV4-2, AADACL2, WASHC2A, FBXO5, DEK, H2AC16, DMKN, ANLN,
JMJD1C, TBC1D23, ZFYVE26, DCAF4, TMEM69, ERGIC2, FZD8, LOXL2, DNAAF3, CFAP20DC, INTS8, RNF181, ALG3, ATF5, ADGRE5, SH3TC2, SCFD2, CNOT3, SH2B3, FAM170B, COMMD3-BMI1, CHRAC1, SMAGP, NRSN2, CLMP,
FOXC1, TMEM200C, SLC38A12, TAF2, KRI1, CAMK2G, CHST10, TRBV11-3, PRPF31, PRRC2C, BRCC3, ACD, SPIRE1, CENPI, SAP130, BTNL3, KIF20B, BPIFB4, CEP120, CTB-14A14.2, ZNF865, ARAF, CTD-2509G16.3, FST, CST13P
